microRNA set: dorsal root ganglion development (GO:1990791)
Species: Mus musculus
Database: miEAA, GO Annotations indirect mature

microRNAs (33):
mmu-miR-128-3p mmu-miR-144-3p mmu-miR-185-5p mmu-miR-200a-3p mmu-miR-203-5p mmu-miR-214-3p mmu-miR-23a-3p mmu-miR-297b-3p mmu-miR-30e-5p mmu-miR-320-3p mmu-miR-324-3p mmu-miR-329-3p mmu-miR-344d-3p mmu-miR-344e-3p mmu-miR-362-3p mmu-miR-369-3p mmu-miR-374b-5p mmu-miR-410-3p mmu-miR-425-5p mmu-miR-434-3p mmu-miR-466a-3p mmu-miR-466d-3p mmu-miR-466e-3p mmu-miR-466f-3p mmu-miR-466i-3p
mmu-miR-466m-3p mmu-miR-466n-3p mmu-miR-466o-3p mmu-miR-467g mmu-miR-669m-3p mmu-miR-680 mmu-miR-690 mmu-miR-9-5p
